Organism: Sus scrofa
Source: Gene Ontology annotations
Aspect: molecular function
Evidence codes: IBA biological aspect of ancestor; IEA electronic annotation

Genes annotated directly (3):
- NCAM1 (neural cell adhesion molecule 1): enables, IBA
- PTK7 (protein tyrosine kinase 7 (inactive)): enables, IBA
- HMCN2 (hemicentin 2): enables, IBA

Genes annotated directly: enables, IEA (6):
- CDC25C (cell division cycle 25C)
- EPHA7 (EPH receptor A7)
- EPHB1 (EPH receptor B1)
- EPHB2 (EPH receptor B2)
- EPHB3 (EPH receptor B3)
- ROBO1

GO term: axon guidance receptor activity
Combining with an extracellular messenger and transmitting the signal from one side of the membrane to the other to results in a change in cellular activity involved in axon guidance.
Identifier: GO:0008046
Synonyms: receptor activity involved in axon guidance
Parent terms: is a transmembrane signaling receptor activity
